microRNA set: ACUCUGA
Species: Mus musculus
Database: miEAA, miRBase Seed family mature

microRNAs (1):
mmu-miR-7668-5p
